Disease: developmental and epileptic encephalopathy 121
Species: Xenopus tropicalis
Database: Alliance of Genome Resources disease annotations
Description: A developmental and epileptic encephalopathy that is characterized by neonatal- or infantile-onset epilepsy, global developmental delay or intellectual disability, and death in infancy, childhood, or early adulthood and that has material basis in homozygous mutation in the LGI1 gene on chromosome 10q23.
Identifier: DOID:0051090
Synonyms: DEE121
Parent terms: is a autosomal recessive disease; is a developmental and epileptic encephalopathy
Evidence codes: IEA electronic annotation

Associated genes (1):
- lgi1 (leucine-rich, glioma inactivated 1): implicated via orthology, IEA based on LGI1 (Hsa)
